Set: musculoskeletal system cancer
Species: Homo sapiens
Database: Harmonizome dataset DISEASES Text-mining Gene-Disease Association Evidence Scores
Description: An organ system cancer located_in the muscular and skeletal organs and characterized by uncontrolled cellular proliferation of the musculoskeletal organs. (Human Disease Ontology, DOID_0060100)
Set type: disease
Association: gene-disease associations from automated text-mining of biomedical literature
Measurement: association by text-mining

Genes (1645):
PAX3, CD34, SS18, MYOG, EWSR1, MYOD1, MDM2, TP53, PAX7, SSX1, FUS, CD4, MB, CD68, CALD1, KIT, RHD, VIL1, AK5, PDGFB, COL1A1, ENO2, CDK4, F8, TFE3,
FOXO4, PDGFRA, PDGFRB, MSLN, FOXO1, IL2, AKT1, HBA1, HBA2, MTOR, TAT, ALPP, ALPG, ALPL, MMP2, TLE1, FN1, SSX2B, FLI1, FGF2, LYZ, ACP3, SSX4, SSX4B, WARS1,
CALB2, CD99, SMUG1, IGF2, MAF, TNF, EXT2, CMA1, DDIT3, ZNF185, IL6, MMP9, EXT1, KITLG, FIP1L1, CDKN2A, HRAS, ASPSCR1, SYP, NR4A3, CLEC18C, IGF1R, CLEC18A, CASP3, JUN,
RBPJ, MED12, VEGFA, SRC, PTPRC, WT1, BAX, TAF15, IGF1, TNFRSF11B, GFAP, THY1, PCNA, HMGA2, NTRK3, MET, HLA-B, USP6, IFNA1, FOS, NCAM1, CREB3L2, MLANA, CCND1, CD44,
B3GAT1, ACAN, POMC, MIB1, CASP8, RUNX2, TGFB1, P2RX3, PTCH1, GLI1, KRT7, SMARCB1, MYF5, KCP, NOTCH1, MMP14, EGFR, BCL2L1, TSPAN31, FGF1, TRPV1, SPP1, KRT8, CD163, BIRC5,
CALCA, IFNA2, AVP, RB1, TNFSF10, SUSD5, TMEM144, KIF17, HDC, KRT5, NF1, MMP1, KDR, TIMP2, BGLAP, TP63, ETV6, PGR, PDPN, SOX9, PTEN, PTH, CDH1, STAT3, GABARAP,
ALK, CSF1R, CDC5L, ESR1, GRIN2B, PLAU, SPARC, EZR, IHH, MYF6, FGFR1, TNFSF11, PTHLH, SSX5, TYMS, IL1B, SS18L1, PRL, YEATS2, MKI67, TRH, BMP2, FLT1, CSF2, SLC7A11,
TOP1, DHFR, EIF4EBP1, SSX3, CTSK, MTAP, HEY1, KRAS, VIT, ZHX2, MYCN, BCL2, ERBB2, FH, GCNT4, PLAG1, SCRT1, S100A9, PROP1, ICAM1, CASP9, IL4, MMP13, IDH1, ABCB1,
CDKN1A, INS, FGFR4, CCN2, SST, CHMP2A, MITF, CYP4V2, IRF1, FADD, CSF1, NCOA2, MFHAS1, TIMP1, RTN4R, GCNT1, MCM6, CEP41, HIF1A, EPHB1, CDC16, DIAPH2, PTGS2, CREB3L1, TET2,
FAM120C, FUT4, FLT4, NRAS, TNC, CD86, ANO1, NAB2, IRF7, AFP, MAFB, PTER, IGFBP6, HLA-A, HDAC9, PIDD1, MCRIP2, UXS1, SS18L2, PLG, RECQL4, SEBOX, CDK6, ECHDC2, GYPC,
GATD3, HAVCR1, HGF, PRUNE2, JAK2, STAT6, LGALS4, SMPD1, DES, ANG, GLI2, RAC3, MYC, RAC1, HSP90AA1, CTNNB1, MMP7, FGFR3, SCN7A, SSX2, STAT1, COPS3, CTSB, IL1A, TPH1,
TYRO3, CDH2, MAPK3, HHAT, CXCL8, ATP6V1A, ALB, SLC2A1, EPHA2, ACTG1, FASLG, THBS1, CD63, LYN, SMO, GCNT2, IRF3, JAK1, CTSS, CREB1, NGF, GRID2IP, CXCL12, GSTA1, PDX1,
ILK, SLCO5A1, IDH2, ARHGEF25, ANXA5, SOD2, PTGER4, RDM1, AR, PABPC1, H3-3B, H3-3A, FMNL2, COL2A1, GSTA2, GSTA4, IGFBP3, YEATS4, CCR8, PARP1, SVEP1, CNMD, OSM, NT5E, CDC50B,
ISM1, SSX2IP, CHIC2, NES, H2AC20, LCK, H2AC18, H2AC19, GSTA3, CLEC2A, SKA2, NANOG, FAR2, PGM1, DNAH8, FMNL1, LGALS3, SOX2, EFNA2, FGF4, ANPEP, AGO2, IL4R, CCN1, SP7,
DAAM2, GPR78, ARPC5L, CCN3, TSPO, SIGLEC15, GRIN1, CCR5, CTAG1A, LEP, PCDH20, PRF1, MYEF2, XIAP, CCNB1, ALG11, EZH2, PTGDS, CD19, CTAG1B, VIM, CCL2, CDK2, IL9, TFG,
PPARG, TAGLN, SUMO3, CBL, TGDS, P2RX2, FMNL3, TERT, MAPK8, CHGA, CDH4, IL3, ATF1, GHRL, PIK3CA, FHDC1, RET, TCF12, RASSF2, CARTPT, B2M, ADAMDEC1, H3-7, AURKA, GHRH,
CDKN2B, SRSF10, SUMO2, DNAJA4, RASSF1, OAT, KCNIP4, IBSP, ACTG2, MMP10, ZNF426, TCF15, GID4, NDUFA12, SMARCA2, MGRN1, FZD10, ACTB, IFNB1, CD79A, CAT, TES, KAZALD1, HSPA4, CXCL10,
VWF, FGFR2, DNAJC28, NGFR, SHH, GPI, BRD2, PTPN11, SP1, EPHA5, GART, DNTT, YBX1, LYVE1, CCR3, MMP3, F3, TAC1, PRCC, ZNF222, GLB1, ETV1, TYR, GNRH1, FGF23,
TSRM, PLXDC1, KRT20, PPP1R15A, SDC2, NXF1, NF2, CTCF, EIF4E, FHOD1, BTG4, GADD45A, S100P, FRS2, SMARCA4, CDKN1C, ZFTA, FMN2, CCL3, CNR1, DAAM1, TAP1, FPGS, PROM1, TIE1,
IRF2, IPO9, FAM86DP, AMDHD1, ATF3, SLMAP, FOXN4, UBASH3B, ZNF250, DIAPH1, ITGA2, FOXN2, CSN1S1, ABCG2, NDRG1, VEGFC, PDYN, CD80, TEAD1, CD40, CAPN6, KRT14, CCND2, HPD, TICAM2,
MAP3K5, FOXF1, HSP90B1, RNASEL, SLC5A7, IL6R, PXN, FHL2, MUC4, KATNIP, TPM1, CDH19, CALCR, MSH2, SNHG12, IGFBP1, UBR1, ETV4, SMTN, LATS1, PAX8, SOX10, FOXRED1, DHDH, CD276,
BCL6, INSR, PAX2, EPHA3, OTP, OS9, COL12A1, CA2, CARD17P, PLAGL1, RAD21, LY6G6C, FAM193B, MMP11, NKX6-1, CDCA2, FGF19, THBD, BGN, CTSL, CDH11, RPS6KB1, HMGB1, YAP1, ARF6,
PROX1, KCNC4, GJB6, RASSF10, TARDBP, SDC1, NPM3, BSG, TNFRSF8, TSN, EGR1, EFNB2, TIPARP, ALKBH6, CDC50CP, VCAM1, CTC1, GUSB, ERCC1, BRD4, ENPP4, ANKRD2, PGF, PAWR, GPC4,
COL27A1, NDUFS3, FSCN3, ITGB1, CXCR2, TACR1, CD55, TLE2, ITGA4, TANC2, CD9, RTN4RL2, CYS1, CXCR4, VCL, MAPK13, FNBP1L, TBX15, BIRC3, BMI1, P2RX7, TGFB2, BCOR, PRAME, PDGFD,
NUDCD3, GFUS, DCN, EBF2, XBP1, SRGAP1, LPAR5, SERPINH1, SUV39H1, TBC1D25, LSAMP, NR3C1, AXL, CCN4, STARD9, ACAP2, POSTN, ESR2, DOCK5, F2, FSCN2, MCAM, PRSS38, BECN1, ZNF41,
SERPINE1, TRIM63, RDX, CRP, CALM3, DUX4L6, ODC1, CALM2, MAPRE2, PRKCD, SRSF2, HMGA1, EPHB4, CTSF, CALM1, AURKB, PTK7, FLII, BUB1B, CIITA, DAO, EIF2AK3, BCL2L11, SETD1A, ERVW-1,
C19orf48P, IRF4, CD69, FOXR1, DNM2, EDA, PLK1, HES6, SCIN, CTSD, CTRL, ARHGEF1, DICER1, DVL1, ST7, CSAG3, CSAG2, JAZF1, SUDS3, TOP2A, TERF1, CNOT8, ENO3, ZNF395, CKM,
CABIN1, PRRC2A, CCND3, MDK, SLC17A5, H2AX, IL2RA, SKP1, ING2, ZMYM3, CCNB3, ERAS, MCM3, OLFM1, DYRK1B, FYTTD1, PRPSAP2, MVP, CALCB, FOXP2, PDZD4, ACTL6A, SH3BP2, HPSE, LPCAT2,
ZIC1, CLDN11, CCAR1, ZNF81, FAU, RUSC2, KIF18A, ASIC3, RNASEH2A, APPL1, TNFRSF1A, FBXO31, DDX39A, PDLIM7, EFNA1, SRY, NFKBIE, PRKACA, CCL5, ABCC1, RHOBTB2, SUZ12, KAT2B, RIPK1, RRM1,
SCARB2, PYDC1, RBSN, HRG, KRT77, TNFRSF10B, CSF3, RUFY3, AXIN1, RBM14, FRZB, SMAD2, KRT1, DDO, MMP25, PLA2G4A, BAGE2, CD24, COL18A1, CDKN1B, TSC2, SUFU, TNFAIP6, GMCL1, CTSC,
CTTNBP2NL, CASP6, HSPA1A, GOLPH3L, JUP, UCHL3, IRX2, SELE, MCF2, HES1, NFKBIA, SULF1, CDC42, AMBP, ASS1, KDM1A, MLH1, GNB2, SLC27A3, TOMM22, LRFN3, TIMM10, FOXD4L1, FOXD4L3, CD74,
PTPA, TGFB3, KLRK1, DUSP8, CA9, ADAM12, HLA-C, TGFBR2, HK1, ENPP3, RECK, IL13, TRPM3, DUX4L8, SULT2B1, MAP2K4, CSAG1, IGFBP2, PGK1, MPO, HHIPL2, HMG20B, ARFIP1, DROSHA, MYL6,
CREBBP, ELF3, BST2, IGFBP5, FSCN1, CD274, SHC2, AIF1, ANGPTL2, TUSC3, FNBP1, DAXX, HAPLN1, THBS3, EML5, LTF, MIR214, MRTFB, ARHGAP23, EIPR1, PHLDA2, MGMT, UGDH, RAB38, MYH11,
MEI1, KRR1, EPHB2, ING3, HCRT, SIX1, NHP2, ACP5, PYY, PCSK1, LACTB, MAP2K3, HELB, LRRC2, PTPRQ, PRKAR1A, MPIG6B, STING1, COPB2, ADAMTS3, UCK2, BRD7, ROCK1P1, ZKSCAN7, ATM,
S100A4, ATF2, NDUFAB1, PPP1CC, RARRES2, CLDN1, ABL1, LGALS1, SPARCL1, TNFRSF9, HMGB3, CXCR3, ABCC3, SNHG29, TF, MIR31, CHEK1, PYROXD2, SMAD5, ANXA13, CDH5, ACKR5, TEAD2, SLC16A4, HLA-E,
AMFR, ETS1, MYL1, CD200, CX3CR1, PRKN, IFNE, OSCAR, THRA, FHIT, ANXA2, SLC67A1, COL11A2, COL11A2P1, CLDN7, RYK, ASXL1, RAC2, BIRC2, BUB1, KNG1, MIR145, MSC, DECR1, RAB40AL,
POU5F1B, CAV1, KPNA6, ARHGAP12, GHR, L2HGDH, ANGPTL4, MAPK8IP3, DIABLO, LIG3, TNS1, GDF5, RPL34, KAT7, CPA3, SLC16A3, LIFR, OPRM1, FURIN, SLC5A8, RB1CC1, EEA1, INHA, HDAC4, KRT19,
CKMT1B, SERPINA1, YY1, NKX2-1, ROCK1, IRS1, FMN1, ZBTB5, PDCL2, BACH1, KIR2DL4, DKK1, VSNL1, ZEB1, DIAPH3, KYNU, GAPDH, RPRD1B, MYOCD, RFX5, ATP6V0A1, EPCAM, IFNA21, MDM4, STK26,
SIM1, CD40LG, C20orf144, RASD1, GH1, S100A6, FGF5, CALR, OTUB2, RNASE2, MARS1, ME3, GAK, MDGA1, RSPH6A, PROS1, MAP2, BANF1, F2R, TG, SQSTM1, SLC25A16, PDCD5, ARHGAP10, FBXO21,
CDK1, CTHRC1, CTTN, LACTB2, CRADD, FGF3, DLX2, CHAD, CLEC2B, VAMP8, CYCS, BDNF, NEUROG3, SOS1, PAPSS2, BMP6, WEE1, CTSG, PLCG2, PRKG1, KLHL24, KRT15, TFEC, GOLGA6B, GOLGA6A,
TRAF3, RIC1, JDP2, DNPH1, ONECUT3, IFNA17, COBLL1, SRMS, RPS6, ANXA4, MMP12, CD36, C1QBP, ITM2A, LAMP1, FZD1, ESD, B4GALT5, HHIPL1, GSK3B, DLEC1, FOXN3, TXN, MYL6B, CLTB,
NCOA1, SMAD3, AXIN2, PLA2G1B, VAV1, IFI16, CCR1, BIN3, FOXJ3, GZMB, RBFOX3, ENDOG, ADGRG1, PKMYT1, RNF167, CDAN1, NUMBL, BMP7, HSPA1B, PSMC2, MIER1, SERPINC1, WNT5A, STK16, ATG7,
OGA, M6PR, ARHGAP25, ATF4, SLC1A6, JAG1, CASP7, ADAMTS4, AARSD1, NFAT5, PBXIP1, IKBKB, TRBC1, PHF11, WNT2, EDNRA, CRK, PAX5, FYN, TMBIM4, IL3RA, FOXD4, DAPK1, GJA1, PIR,
IGHG4, AMD1, GLS, IL17B, FLT3, STIM1, STAG2, PFDN4, FGF11, MLLT10, LXN, CELA2A, COL5A2, CENPV, WSB2, SATB2, FTL, NPM1, MAPK14, RNF17, ZSCAN4, ANKRD11, NFAM1, TP53RK, MAGEA3,
SFRP1, HHIP, YES1, PLA2G2A, TGFBR3, SCARB1, NDST3, CFL2, MAPK11, KAT5, ANP32E, GAB2, TRIM28, FOXN1, TFRC, POU5F1, SAFB2, SLITRK4, YARS1, CDC50A, MFGE8, RBP2, OSTN, P2RX4, BCL2A1,
SLC7A14, KLK3, PMEL, TNNT1, ARHGAP19, CENPF, STAT2, FNBP4, MTSS1, IMPDH2, FOXL1, SH2D1A, NELFCD, HS6ST3, IGHV3-30, MSTN, FAXDC2, POU1F1, APOD, ZNF35, SRGAP3, RELA, PKM, KRT84, CADM1,
CLEC2D, CUL5, SPAG7, E2F3, BAP1, MYLK, ATG3, SCYL1, NR0B1, NAA11, DNM3, EMILIN1, KRT83, INSRR, NUP107, CREB3L3, MOGS, PML, NKX2-2, DOK5, ZNF133, CREB3L4, DNER, DIO3, CFAP74,
DLGAP5, TPM3, SIX3, KCTD12, FGF13, NFATC2, CPM, GPC5, NNAT, CD248, XAGE1B, SALL2, RICTOR, STRBP, TLCD3A, EIF3M, CHMP2B, BMP8A, SCN2A, ULBP2, TPD52, RCBTB2, IGHG1, BCL2L13, TUBA1C,
MTA1, NONO, FGF14, DMRT2, LSM4, PPARGC1A, DVL3, TRIM71, UBE2I, TSPAN1, EI24, RANGRF, NUTM1, ST13, PPP1CA, ECT2, TPM4, RGS12, TTN, DLEU1, MAGEA9B, MAGEA9, PRRX1, COL6A3, HMBS,
FGF8, ALX3, HERC2, ACRBP, TUBB2A, TSFM, CLDN10, MKNK2, FLRT2, SOX21, PPP2CA, FABP3, PTPRR, NFRKB, TFEB, TFAP2B, TUBB, DDX1, ATP5F1B, NTSR2, MIR1273D, INTS11, FXYD5, GNA11, GNAS,
SPOCK1, TUSC2, RAB3IP, GLI3, NAV3, HMOX2, KRT6A, ITGA7, XRN2, IRX1, SLC7A10, OTUB1, PTH1R, PRKCB, ADCY1, NMRK2, NUTM2B, NFKBIZ, NDRG2, CTAG2, CLCN3, SPEG, DYRK2, CHRNG, CAPN15,
FOLR3, YWHAH, SMARCAD1, TNFRSF11A, PCP4, PLAAT1, TTF1, REST, SMARCD2, WDFY2, TANC1, GREM1, XAGE2, FOXB1, CKMT1A, CLTC, ETS2, LBX1, YWHAZ, PRKCI, CKMT2, PIK3C2G, SNAI3, NUTM2A, HTRA2,
NEFH, MIRLET7E, GHRHR, MIR222, SLC16A1, RAD51B, BNIPL, MMP20, FABP5, KIF5C, EHD1, LOX, AP2B1, RORB, ASCL2, XAF1, CFD, P2RY2, CDX1, POU3F2, LPP, NR4A1, PSMA4, SOX18, ONECUT2,
CDK8, TNIP1, NAV2, RPLP1, SMARCA5, NAPSA, CELSR3, MIR210, IVL, FBLN2, SRF, BUB3, CAPS, MYL4, MMP19, SEMA6D, FOXK2, ZNF675, MC1R, FASN, STK3, CKB, MFAP4, GNS, HNRNPD,
CHEK2, TIA1, PKP1, KCNK12, VGLL3, KCNH3, ALDH1A3, HESX1, ADAM9, PIN1, FANCL, ULK3, MIR203A, CDK16, OBSCN, CDH15, CEBPB, NAP1L4, TCIRG1, IQGAP1, TRIP6, UBE2H, ELK3, BNIP2, PDCD1LG2,
FNDC5, SMAD4, COL14A1, MYO18B, CDK19, ENOX2, EEF1B2, CLNS1A, FABP4, FBXO17, RSPH4A, CAV3, FNDC3A, IGKV1D-42, PRR4, DNMT3B, GDF10, E4F1, STIM2, TPRG1L, FOXP4, YWHAE, LIPE, OXA1L, CNTNAP1,
PHF1, PSD3, SYT1, PUF60, ING1, TH, SCRN1, CRABP2, IRX3, ATCAY, MAP7, APC, MSX1, NAT10, TM4SF1, SPHK2, CAVIN2, THEM4, CBX3, NPW, FOXD2, ETF1, CD1A, SYT4, DHH,
REPS2, AGGF1, TENM2, SMARCC2, EIF4B, TACC1, CRYM, JPH2, TSPAN8, LRRK1, ZNF217, TOP2B, AKT2, CLIP1, MEOX1, PRC1, EEF1A1, ALPI, CLDN15, GRIN3B, TERF2, GRM4, AMOT, CNOT2, MIR190A,
PLAUR, OR10A4, ARID1A, GOLIM4, MAP3K10, CASQ2, GPT, KRT13, AQP1, NOVA1, ACKR3, TXNRD2, POT1, RPL19, SLAMF6, NCOA6, TBP, CD22, CYP1A2, SLC7A5, NDC80, DGCR8, KRT17, TWIST1, MID2,
AIP, SYCP1, AMT, ITLN1, ACTA1, NEK8, TRIP10, DERA, PARD6A, EIF4A2, SKIL, EFNB3, INCENP, CYP27B1, WNT6, AGRP, TNNT2, ASCC3, RARRES1, IGFBP4, IVD, ENAM, WAC, DDR2, WNT3A,
TSPAN7, EPHB3, SLC1A3, ADAM8, TACSTD2, UTS2, RGMB, LPCAT3, ITGAD, NEB, CAMK1D, COL4A2, LRP1B, PTTG1, HES7, PEA15, MAL2, LOXL1, CHN2, NEU1, TNFRSF14, NRP2, CARD10, ARHGDIA, BIRC7,
NME1, FOXO6, STEAP1, MAGEA6, LEPR, PCNT, ARHGAP44, FLAD1, ARHGAP4, COMP, TIMP4, PDGFC, PIAS4, ADAMTSL1, E2F7, SLC39A14, STAC, IGLC7, SULT1A1, SLC25A18, NFYB, CASP10, GMIP, SLC46A1, ATXN3,
MYOM2, THRSP, CCL23, ABRA, PTCH2, PLXNA1, CCR4, GAB1, HOXC13, PRMT8, MAD2L1P1, MTHFD1, ARHGAP15, SH3GL2, PRPF40B, ACP2, BCL11B, BST1, ERCC5, PPP2CB, SOCS1, AMELY, ASAH1, ARHGAP22, GCGR,
SEMA3C, NOTCH2, SART1, NOTCH2NLA, BCKDHA, IFI44, CDO1, PDSS1, HES5, PRG1, CYTL1, ACTR1A, TTR, PI3, MAD2L1, MCM2, CEMIP, SIN3A, EMX2, DPYD, TRAPPC6B, BZW1, BAD, NUP88, MAGED2,
WRN, SERPINA6, IER3, IL32, ZNF43, POLR2D, XRN1, CTDSP2, SAV1, LHX4, ETV5, EPHA1, COLQ, CCDC6, TRO, TGFB1I1, PRKCA, ITM2B, ADAM28, NME1-NME2, AMELX, NHERF1, RAB34, TCF3, NFKB1,
KIF14, ECEL1, DUSP5, STAB1, DUT, CD226, SYNCRIP, GADD45G, DTL, NTF3, SEMA4A, KRT75, PAAF1, ALDH1A2, UBA1, MELK, DEK, CUL4A, PIK3R3, ISL1
